# Lethal multiple pterygium syndrome

Organism: Homo sapiens
Source: Orphanet rare diseases and associated genes

A rare genetic multiple pterygium syndrome characterized by intrauterine growth retardation, fetal akinesia, multiple joint contractures causing severe arthrogryposis and pterygia (webbing) across multiple joints. Cystic hygroma and/or fetal hydrops are almost invariably present.

Associated genes (6):
- CHRNA1 (cholinergic receptor nicotinic alpha 1 subunit): disease-causing germline mutation(s), PMID:18252226
- CHRND (cholinergic receptor nicotinic delta subunit): disease-causing germline mutation(s), PMID:18252226
- CHRNG (cholinergic receptor nicotinic gamma subunit): disease-causing germline mutation(s), PMID:16826531
- NEB (nebulin): disease-causing germline mutation(s), PMID:28336317
- RAPSN (receptor associated protein of the synapse): candidate gene tested, (not yet assessed)
- RYR1 (ryanodine receptor 1): disease-causing germline mutation(s), PMID:26932181

Identifier: ORPHA:33108
Parent terms: is a Lethal multiple congenital anomalies/dysmorphic syndrome; is a Multiple pterygium syndrome; is a Genetic lethal multiple congenital anomalies/dysmorphic syndrome
